AFDN-DT (Homo sapiens): relations recorded in curated interaction databases

AFDN-DT interacts with RIGI (BioGRID) [PMID 32513696].